Organism: Mus musculus
Source: Alliance of Genome Resources disease annotations
Evidence codes: IEA electronic annotation

Associated genes (1):
- Stat5b (signal transducer and activator of transcription 5B): implicated via orthology, IEA based on STAT5B (Hsa)

Disease: growth hormone insensitivity syndrome with immune dysregulation 2
A syndrome that is characterized by short stature due to insensitivity to growth hormone and that has material basis in heterozygous mutation in the STAT5B gene on chromosome 17q21.
Identifier: DOID:0080837
Synonyms: GHISID2; growth hormone insensitivity syndrome with immune dysregulation 2, autosomal dominant; growth hormone insensitivity with immune dysregulation 2; growth hormone insensitivity with immune dysregulation 2, autosomal dominant
Parent terms: is a autosomal dominant disease; is a Growth Hormone Insensitivity with Immune Dysregulation
